# L-ascorbate:sodium symporter activity (GO:0008520)

Organism: Mus musculus
Source: miEAA, GO Annotations indirect mature

microRNAs (21):
- mmu-miR-340-5p
- mmu-miR-3064-5p
- mmu-miR-200a-3p
- mmu-miR-5125
- mmu-miR-3473d
- mmu-miR-876-5p
- mmu-miR-3110-5p
- mmu-miR-26a-5p
- mmu-miR-129-2-3p
- mmu-miR-181a-5p
- mmu-miR-141-3p
- mmu-miR-674-5p
- mmu-miR-3087-3p
- mmu-miR-292a-5p
- mmu-let-7b-5p
- mmu-miR-129-1-3p
- mmu-miR-129-5p
- mmu-miR-3085-3p
- mmu-miR-1896
- mmu-miR-290a-5p
- mmu-miR-3470b
